GO term: type 2 metabotropic glutamate receptor binding
Species: Gallus gallus
Database: Gene Ontology annotations
Description: Binding to a type 2 metabotropic glutamate receptor.
Identifier: GO:0031799
Parent terms: is a G protein-coupled glutamate receptor binding
Aspect: molecular function
Evidence codes: IEA electronic annotation

Genes annotated directly (1):
- SLC9A3R1 (SLC9A3 regulator 1): enables, IEA
